Regulation of APC/C activators between G1/S and early anaphase
Homo sapiens, Harmonizome dataset Reactome Pathways

Link: http://www.reactome.org/PathwayBrowser/#/R-HSA-176408
Set type: pathway
Association: protein-pathway associations from curated pathways
Measurement: association by literature curation

Genes (77):
ANAPC1, ANAPC10, ANAPC11, ANAPC2, ANAPC4, ANAPC5, ANAPC7, BTRC, BUB1B, BUB3, CCNA1, CCNA2, CCNB1, CDC16, CDC20, CDC23, CDC26, CDC27, CDK1, CDK2, CUL1, FBXO5, FZR1, MAD2L1, PLK1,
PSMA1, PSMA2, PSMA3, PSMA4, PSMA5, PSMA6, PSMA7, PSMA8, PSMB1, PSMB10, PSMB11, PSMB2, PSMB3, PSMB4, PSMB5, PSMB6, PSMB7, PSMB8, PSMB9, PSMC1, PSMC2, PSMC3, PSMC4, PSMC5, PSMC6,
PSMD1, PSMD10, PSMD11, PSMD12, PSMD13, PSMD14, PSMD2, PSMD3, PSMD4, PSMD5, PSMD6, PSMD7, PSMD8, PSMD9, PSME1, PSME2, PSME3, PSME4, PSMF1, RPS27A, SKP1, UBA52, UBB, UBC, UBE2C,
UBE2D1, UBE2E1
